positive regulation of transforming growth factor beta production
Macaca mulatta, Gene Ontology annotations

Any process that activates or increases the frequency, rate, or extent of production of transforming growth factor-beta.

Identifier: GO:0071636
Synonyms: positive regulation of TGF-B production; positive regulation of TGF-beta production; positive regulation of TGFB production; positive regulation of TGFbeta production; positive regulation of transforming growth factor-beta production
Parent terms: is a positive regulation of cytokine production; is a regulation of transforming growth factor beta production
Regulates: positively regulates transforming growth factor beta production
Child terms with annotated genes: positive regulation of transforming growth factor beta1 production (2)
Aspect: biological process
Evidence codes: IEA electronic annotation

Genes annotated directly: involved in, IEA (4):
- CD200 (CD200 molecule)
- SERPINF2 (serpin family F member 2)
- FERMT1 (FERM domain containing kindlin 1)
- CD46 (CD46 molecule)

Further genes annotated to more specific terms (2):
ATP6AP2, LUM
